5-phosphoribose 1-diphosphate biosynthetic process
Homo sapiens, miEAA, miRPathDB GO Biological process mature

microRNAs (1):
hsa-miR-4497
